# neuron fate commitment

Organism: Homo sapiens
Source: Harmonizome dataset GO Biological Process Annotations 2025
Set type: biological process
Association: gene-biological process associations from curated gene annotations
Measurement: association by literature curation

The process in which the developmental fate of a cell becomes restricted such that it will develop into a neuron. (Gene Ontology, GO_0048663)

Genes (17):
ATOH1, MYT1L, ASCL1, POU4F1, ID2, PAX6, ISL2, SHH, TGFBR1, POU3F2, EPOP, DLL4, DLL1, SMAD4, FOXN4, ATOH7, ISL1

Link: http://amigo.geneontology.org/amigo/term/GO:0048663
